# ptprt

Organism: Homo sapiens
Source: Harmonizome dataset GeneRIF Biological Term Annotations
Set type: biological term
Association: gene-biological term associations from literature-supported statements describing functions of genes
Measurement: association by literature curation

protein tyrosine phosphatase, receptor type, T. The protein encoded by this gene is a member of the protein tyrosine phosphatase (PTP) family. PTPs are known to be signaling molecules that regulate a variety of cellular processes including cell growth, differentiation, mitotic cycle, and oncogenic transformation. This PTP possesses an extracellular region, a single transmembrane region, and two tandem intracellular catalytic domains, and thus represents a receptor-type PTP. The extracellular region contains a meprin-A5 antigen-PTP (MAM) domain, Ig-like and fibronectin type III-like repeats. The protein domain structure and the expression pattern of the mouse counterpart of this PTP suggest its roles in both signal transduction and cellular adhesion in the central nervous system. Two alternatively spliced transcript variants of this gene, which encode distinct proteins, have been reported. [provided by RefSeq, Jul 2008] (NCBI Entrez Gene Database, 11122)

Genes (4):
- FYN (FYN proto-oncogene, Src family tyrosine kinase)
- PTPRT (protein tyrosine phosphatase receptor type T)
- PXN (paxillin)
- STAT3 (signal transducer and activator of transcription 3)
